Organism: Homo sapiens
Source: Harmonizome dataset Reactome Pathways
Set type: pathway
Association: protein-pathway associations from curated pathways
Measurement: association by literature curation

Genes (78):
- CYP3A7 (cytochrome P450 family 3 subfamily A member 7)
- TBXAS1 (thromboxane A synthase 1)
- CYP19A1 (cytochrome P450 family 19 subfamily A member 1)
- CYP4F12 (cytochrome P450 family 4 subfamily F member 12)
- CYP4A22 (cytochrome P450 family 4 subfamily A member 22)
- ADH4 (alcohol dehydrogenase 4 (class II), pi polypeptide)
- RXRA (retinoid X receptor alpha)
- CYP51A1 (cytochrome P450 family 51 subfamily A member 1)
- CYP7B1 (cytochrome P450 family 7 subfamily B member 1)
- CYP2F1 (cytochrome P450 family 2 subfamily F member 1)
- CYP8B1 (cytochrome P450 family 8 subfamily B member 1)
- PAOX (polyamine oxidase)
- CYP2A6 (cytochrome P450 family 2 subfamily A member 6)
- PTGIS (prostaglandin I2 synthase)
- NCOA1 (nuclear receptor coactivator 1)
- CYP1A2 (cytochrome P450 family 1 subfamily A member 2)
- CYP39A1 (cytochrome P450 family 39 subfamily A member 1)
- CYP2C9 (cytochrome P450 family 2 subfamily C member 9)
- CYP11B1 (cytochrome P450 family 11 subfamily B member 1)
- CYP26A1 (cytochrome P450 family 26 subfamily A member 1)
- FMO2 (flavin containing dimethylaniline monoxygenase 2)
- ALDH1A1 (aldehyde dehydrogenase 1 family member A1)
- CYP27B1 (cytochrome P450 family 27 subfamily B member 1)
- CYP3A5 (cytochrome P450 family 3 subfamily A member 5)
- CYP11B2 (cytochrome P450 family 11 subfamily B member 2)
- CYP2S1 (cytochrome P450 family 2 subfamily S member 1)
- CYP26C1 (cytochrome P450 family 26 subfamily C member 1)
- CYP2A13 (cytochrome P450 family 2 subfamily A member 13)
- CYP2A7 (cytochrome P450 family 2 subfamily A member 7)
- CYP2C19 (cytochrome P450 family 2 subfamily C member 19)
- CYP27A1 (cytochrome P450 family 27 subfamily A member 1)
- CYP4F2 (cytochrome P450 family 4 subfamily F member 2)
- CYP24A1 (cytochrome P450 family 24 subfamily A member 1)
- ADH1C (alcohol dehydrogenase 1C (class I), gamma polypeptide)
- ADH1A (alcohol dehydrogenase 1A (class I), alpha polypeptide)
- MAOA (monoamine oxidase A)
- PTGS1 (prostaglandin-endoperoxide synthase 1)
- CYP3A43 (cytochrome P450 family 3 subfamily A member 43)
- ACSS2 (acyl-CoA synthetase short chain family member 2)
- NR1H4 (nuclear receptor subfamily 1 group H member 4)
- CYP4F22 (cytochrome P450 family 4 subfamily F member 22)
- CYP2W1 (cytochrome P450 family 2 subfamily W member 1)
- FDX1 (ferredoxin 1)
- CYP4A11 (cytochrome P450 family 4 subfamily A member 11)
- FDX2 (ferredoxin 2)
- CYP4F11 (cytochrome P450 family 4 subfamily F member 11)
- CYP1B1 (cytochrome P450 family 1 subfamily B member 1)
- FDXR (ferredoxin reductase)
- ACSS1 (acyl-CoA synthetase short chain family member 1)
- CYP2J2 (cytochrome P450 family 2 subfamily J member 2)
- CYP46A1 (cytochrome P450 family 46 subfamily A member 1)
- FMO1 (flavin containing dimethylaniline monoxygenase 1)
- CYP1A1 (cytochrome P450 family 1 subfamily A member 1)
- ALDH2 (aldehyde dehydrogenase 2 family member)
- CYP21A2 (cytochrome P450 family 21 subfamily A member 2)
- CYP11A1 (cytochrome P450 family 11 subfamily A member 1)
- CYP2C18 (cytochrome P450 family 2 subfamily C member 18)
- CYP2D6 (cytochrome P450 family 2 subfamily D member 6 (gene/pseudogene))
- ADH7 (alcohol dehydrogenase 7 (class IV), mu or sigma polypeptide)
- FMO3 (flavin containing dimethylaniline monoxygenase 3)
- CYP4B1 (cytochrome P450 family 4 subfamily B member 1)
- ADH1B (alcohol dehydrogenase 1B (class I), beta polypeptide)
- CYP4F8 (cytochrome P450 family 4 subfamily F member 8)
- CYP2B6 (cytochrome P450 family 2 subfamily B member 6)
- MAOB (monoamine oxidase B)
- CYP26B1 (cytochrome P450 family 26 subfamily B member 1)
- ADH6 (alcohol dehydrogenase 6 (class V))
- POMC (proopiomelanocortin)
- CYP2R1 (cytochrome P450 family 2 subfamily R member 1)
- CYP7A1 (cytochrome P450 family 7 subfamily A member 1)
- SMOX (spermine oxidase)
- CYP2U1 (cytochrome P450 family 2 subfamily U member 1)
- CYP4F3 (cytochrome P450 family 4 subfamily F member 3)
- CYP2E1 (cytochrome P450 family 2 subfamily E member 1)
- NCOA2 (nuclear receptor coactivator 2)
- CYP2C8 (cytochrome P450 family 2 subfamily C member 8)
- CYP17A1 (cytochrome P450 family 17 subfamily A member 1)
- CYP3A4 (cytochrome P450 family 3 subfamily A member 4)

Set: Defective TBXAS1 causes Ghosal hematodiaphyseal dysplasia (GHDD)
